Organism: Macaca mulatta
Source: Gene Ontology annotations
Aspect: biological process
Evidence codes: IEA electronic annotation

Genes annotated directly: involved in, IEA (5):
DDX3X, SLC15A4, PTPN22, RSAD2, TASL

GO term: positive regulation of toll-like receptor 7 signaling pathway
Any process that activates or increases the frequency, rate, or extent of toll-like receptor 7 signaling pathway.
Identifier: GO:0034157
Synonyms: positive regulation of TLR7 signaling pathway; positive regulation of toll-like receptor 7 signalling pathway
Parent terms: is a regulation of toll-like receptor 7 signaling pathway; is a positive regulation of pattern recognition receptor signaling pathway; is a positive regulation of intracellular signal transduction
Regulates: positively regulates toll-like receptor 7 signaling pathway
